# visual learning (GO:0008542)

Organism: Rattus norvegicus
Source: miEAA, GO Annotations indirect mature

microRNAs (11):
rno-let-7a-5p, rno-miR-124-3p, rno-miR-132-3p, rno-miR-139-5p, rno-miR-181a-5p, rno-miR-193b-3p, rno-miR-195-5p, rno-miR-206-3p, rno-miR-29b-3p, rno-miR-433-3p, rno-miR-9a-3p
